negative regulation of satellite cell differentiation
Bos taurus, Gene Ontology annotations

Any process that stops, prevents or reduces the frequency, rate or extent of satellite cell differentiation.

Identifier: GO:1902725
Synonyms: down regulation of satellite cell differentiation; down-regulation of satellite cell differentiation; downregulation of satellite cell differentiation
Parent terms: is a negative regulation of skeletal muscle cell differentiation
Regulates: negatively regulates skeletal muscle satellite cell differentiation
Aspect: biological process
Evidence codes: IEA electronic annotation

Genes annotated directly (2):
- EPHB1 (EPH receptor B1): involved in, IEA
- SIX4 (SIX homeobox 4): involved in, IEA
